Organism: Homo sapiens
Source: DSigDB
Evidence: kinase inhibitor profiling, MRC panel

Targets (3):
- ROCK2 (Rho associated coiled-coil containing protein kinase 2): 7.0% of control activity at 10.00uM
- PRKAA2 (protein kinase AMP-activated catalytic subunit alpha 2): 14.0% of control activity at 10.00uM
- PKN2 (protein kinase N2): 3.0% of control activity at 10.00uM

Compound: Y-27632
